Organism: Homo sapiens
Source: Gene Ontology annotations
Aspect: biological process
Evidence codes: IBA biological aspect of ancestor; IEA electronic annotation; IGI genetic interaction; ISS sequence or structural similarity

Genes annotated directly (4):
- HORMAD1 (HORMA domain containing 1): involved in, ISS; IBA; IEA
- HORMAD2 (HORMA domain containing 2): involved in, IBA
- RAD1 (RAD1 checkpoint DNA exonuclease): involved in, IGI with UniProtKB:P22193 PMID:9716408
- TRIP13 (thyroid hormone receptor interactor 13): involved in, IBA

GO term: meiotic recombination checkpoint signaling
A signaling process that contributes to a meiotic recombination checkpoint, that acts during late prophase I (pachytene) and prevents segregation of homologous chromosomes until recombination is completed, ensuring proper distribution of the genetic material to the gametes.
Identifier: GO:0051598
Synonyms: meiotic recombination checkpoint; pachytene checkpoint; signal transduction involved in meiotic recombination checkpoint
Parent terms: is a meiotic cell cycle checkpoint signaling; is a negative regulation of meiotic nuclear division
